nucleus (GO:0005634)
Caenorhabditis elegans, WormEnrichr library GO Cellular Component 2018

Set type: genes annotated to a Gene Ontology cellular component

Genes (1247):
eel-1, ubc-16, sys-1, ythc-2, jmjd-1.2, C26E6.1, lsy-12, xrn-2, ccnk-1, C55C3.8, R02C2.1, ceh-88, dot-1.5, hmg-1.2, C34B2.3, klf-3, let-391, F39F10.3, ufd-3, atf-8, myrf-1, mei-1, sptf-1, C05C12.1, kin-33,
madf-4, usp-5, cyn-4, Y53G8AR.9, gly-2, tgs-1, pbs-7, dnj-30, pas-3, C44C10.7, Y75B8A.31, ham-2, wrm-1, unc-97, rcor-1, pig-1, npp-16, syd-9, ZK973.9, atl-1, ceh-48, rsp-8, Y65B4A.9, cacn-1, ham-3,
xbp-1, png-1, ceh-28, hasp-2, par-6, pbs-4, aha-1, hlh-1, brc-2, ZK177.2, zip-7, dog-1, pptr-2, pag-3, nxf-1, fog-1, chtb-2, ttx-3, cit-1.1, R05D3.12, W06F12.3, elpc-3, pus-1, dcr-1, cnd-1,
egl-13, raga-1, lim-6, mett-10, Y39G8C.2, csnk-1, dve-1, lido-12, ccdc-55, egg-5, sds-22, F16B12.7, F59A6.4, dcaf-1, mak-1, ZK1053.7, kri-1, apn-1, pab-2, egl-18, F20D6.9, lin-26, nhr-2, ppfr-2, syp-2,
rcan-1, ftt-2, parp-2, mnk-1, aptf-4, rrf-1, har-1, ehn-3, ces-2, set-2, F22B8.7, ZK353.9, hlh-25, tipn-1, ufbp-1, tbx-9, fan-1, dapk-1, wah-1, lido-9, K08H2.5, ada-2, flh-1, rbbp-5, cyh-1,
nuc-1, unc-98, tdp-1, F33H2.3, C53B4.3, him-14, ttbk-2.1, jmjd-3.2, zfp-1, ets-9, egg-4, let-858, let-363, ZK524.4, ceh-27, flh-2, mec-8, F21F3.2, dph-3, strd-1, wee-1.3, ldb-1, tif-1A, npp-27, crn-1,
him-6, csr-1, fax-1, hlh-14, Y73B6A.1, B0207.7, pap-2, adbp-1, ast-1, ref-2, zhit-3, pap-1, bmk-1, hmp-2, vhp-1, C28G1.10, lpin-1, unc-37, math-33, phf-10, djr-1.1, cwc-15, unc-3, morc-1, pmk-2,
C17B7.5, rbx-2, his-70, txdc-9, dtmk-1, spe-6, mcm-2, ceh-16, elt-6, klf-1, nog-1, crtc-1, cebp-1, par-5, D2045.5, lin-29, sma-9, ran-1, fozi-1, tbp-1, pqm-1, hda-3, madf-10, djr-1.2, C06A8.6,
pmk-3, npl-4.1, clsp-1, gon-4, mxl-1, rbx-1, rpn-10, lin-28, T12C9.7, mog-7, kin-3, jmjc-1, gid-2, met-2, lim-9, swan-1, zip-11, egl-46, alr-1, lag-1, nop-1, spn-4, ZC581.2, cdkl-1, hpl-1,
bec-1, D1053.2, dpf-4, F19C6.2, lin-23, his-69, smo-1, exl-1, B0218.5, W04G5.5, knl-2, cya-1, pptr-1, pha-4, lin-42, hsf-1, egrh-1, aip-1, otub-2, ZK507.3, F08B12.4, pat-9, mep-1, bli-4, xpa-1,
sfrp-1, ceh-36, nhr-80, pcn-1, hpl-2, sut-2, rnp-9, sel-7, C17D12.3, sut-1, dyf-5, alkb-8, ceh-44, evl-18, ceh-51, scc-2, exo-3, ulp-1, dpy-30, icp-1, F38E1.3, hrpa-2, supr-1, set-1, eaf-1,
cebp-2, lido-11, ran-5, W03F9.1, rtcb-1, pqn-59, dhp-1, F13B12.1, him-1, atm-1, Y71H2AM.20, pir-2, Y57E12AL.6, lfi-1, spr-2, pqn-21, sta-2, mbf-1, pqn-80, fli-1, cdc-48.1, rsp-1, nck-1, txt-11, row-1,
W09C3.1, lin-31, unc-86, dnj-24, klf-2, F44B9.8, cdc-25.1, lin-18, dbr-1, Y106G6D.4, sumv-1, ztf-17, sdz-12, hmbx-1, eme-1, bath-43, K09E4.1, pha-2, dpff-1, fust-1, ceh-24, ama-1, sup-35, ZK666.8, rpn-9,
efl-1, hil-1, Y50D4B.4, ceh-13, hsb-1, cdk-14, ceh-2, lin-1, egl-38, T26A8.4, dyf-18, taf-12, popl-7, drap-1, tag-72, cal-1, ZK616.1, sel-12, grp-1, cdc-25.4, ceh-18, cyb-2.2, gro-1, parg-1, rrp-1,
C06E4.5, nhj-1, dcn-1, unc-62, T09B4.7, aak-2, odr-7, chaf-2, top-3B, cmk-1, mfap-1, cyd-1, cnt-2, his-40, cyn-12, lin-46, Y106G6E.1, byn-1, ragc-1, tim-1, bath-44, daf-41, cul-2, F10E7.11, kin-20,
tnc-2, jac-1, T01C3.2, trx-3, jmjd-3.3, camt-1, gfrp-1, elt-2, pry-1, F26A1.4, skpt-1, ned-8, ceh-63, eef-1G, rec-8, madf-3, let-381, lsm-4, plk-1, taf-5, cct-1, unc-39, pps-1, mbl-1, tank-1,
ccct-1, K06H7.8, apc-11, hlh-3, K07C5.3, utx-1, his-2, cdc-25.3, otub-1, ztf-3, sut-6, lbp-5, cit-1.2, lin-32, mdf-2, C08F8.6, fos-1, smg-1, lido-13, pin-2, C27H6.8, jmjd-3.1, madf-2, sex-1, mau-2,
dna-2, pas-5, unc-4, spk-1, plp-2, zip-3, hsp-70, W02B12.12, ref-1, tiar-1, cye-1, W05G11.2, fkh-8, mys-1, his-24, hlh-6, lin-48, madf-9, shc-1, taf-4, tlk-1, ippk-1, cpb-2, smu-1, cdt-1,
unc-55, let-526, his-73, Y51B9A.9, zag-1, cand-1, pbs-6, ttr-6, ZC155.2, ufm-1, F35C11.3, cdk-7, rps-27A, cdk-8, nhr-6, F41G3.5, pph-5, rack-1, Y48B6A.10, R05D3.8, T24G10.2, ubq-2, swan-2, rha-1, ubl-5,
hda-1, flh-3, E02H1.6, hlh-4, tsn-1, sox-3, usp-14, gsp-2, him-18, sea-2, Y53G8AR.5, trr-1, fkh-6, kgb-1, sptf-3, rfc-1, spd-1, pro-1, sumv-2, hlh-11, cdc-48.2, uba-1, rps-3, tag-124, dss-1,
ddx-23, Y69F12A.1, fkh-4, M7.7, wdr-5.1, gpch-1, Y43D4A.6, nhr-49, npl-4.2, tax-6, psa-3, his-71, cls-2, hop-1, ceh-33, F26A1.3, hlh-12, prde-1, VY10G11R.1, ubc-13, tcl-2, let-765, Y47G6A.13, ptp-4A2, taf-10,
ztf-8, sacy-1, T15B12.2, lim-4, figl-1, tbx-7, lin-56, nsun-2, mus-81, wee-1.1, ape-1, rnp-8, mafr-1, nimk-1, rsp-2, pro-3, hcp-1, pqe-1, numr-2, cdk-11.1, rad-51, mdt-10, mpk-2, cmd-1, kin-29,
ima-2, vab-7, qui-1, pola-1, unc-85, R05G6.4, sem-2, cdk-2, mdl-1, K02E10.7, aak-1, F59E12.15, zyg-8, exos-2, R10D12.10, C37C3.12, daf-8, cdc-6, maea-1, C09G1.4, H05L14.1, mys-4, alp-1, hlh-30, nipi-3,
F22G12.4, meic-1, lin-53, clk-1, spat-1, T28B8.3, ceh-12, ogt-1, ceh-89, let-756, cdc-14, dsc-1, daf-3, ekl-1, plp-1, hrde-1, ceh-22, smg-5, mut-7, K04C1.5, mapk-15, ham-1, vhl-1, sma-5, lido-1,
rrf-3, adr-2, wbp-2, tra-1, nfyc-1, skn-1, mml-1, csp-1, nfi-1, tlf-1, nsy-7, pik-1, ctbp-1, bath-41, hpk-1, W03G9.5, Y105C5A.1, hda-4, egl-43, rsp-6, cyb-2.1, daf-19, ipla-1, D2024.1, zen-4,
elt-4, eya-1, ceh-10, Y92H12BL.5, mog-3, ttbk-8.2, ufd-2, R08D7.5, pct-1, dac-1, spr-3, mre-11, dxbp-1, lin-8, rtel-1, ruvb-1, trm-1, scrt-1, rnf-113, plk-2, lido-10, riok-2, svh-5, Y71F9AL.2, chaf-1,
cal-2, vps-4, ceh-20, inpp-5K, ubc-19, lin-39, psme-4, spas-1, R13H9.6, kin-34, asd-2, snfc-5, nish-1, E02A10.3, elf-1, unc-23, lin-35, sma-3, cpar-1, sap-49, jmjd-2, scc-1, dnj-23, lex-1, zip-6,
txt-2, aptf-3, F26F4.8, W05H12.2, ets-8, nhr-86, F09C12.2, exos-1, rad-54.L, tag-191, F52B5.2, spr-1, mstr-1, unc-95, bro-1, sup-26, dnc-2, pes-10, nhr-8, F23B12.7, nol-16, moag-4, mxl-2, F59E12.6, rcq-5,
tbx-38, chk-2, irx-1, ego-2, hlh-27, lin-37, unc-130, fox-1, frk-1, psr-1, lin-65, madf-5, ceh-6, T13F2.2, rsks-1, hsp-110, cyn-2, wrn-1, let-502, suf-1, tbg-1, cbp-1, hus-1, C07H6.2, D2030.3,
feh-1, cal-3, grh-1, smrc-1, asfl-1, C28A5.6, dpl-1, smk-1, sam-10, fbf-1, sta-1, M05D6.1, T05C12.1, hlh-13, mcm-4, ell-1, ceh-14, saeg-1, cyb-1, mys-2, sahd-1, vab-3, tbx-2, mnm-2, chk-1,
nap-1, lin-12, set-9, F25F2.1, mxl-3, F11F1.1, ubc-20, ddb-1, snai-1, F52C6.3, cdt-2, sel-5, mpk-1, cal-4, bath-42, drsh-1, clpf-1, T23D8.3, gon-14, che-1, cmtr-1, ceh-17, wapl-1, snrp-200, exos-3,
rpm-1, gskl-2, yap-1, nrde-2, htz-1, pab-1, pas-2, ets-5, daf-5, kgb-2, pap-3, csn-5, egl-5, nhr-23, mab-31, cyn-8, rpn-2, rsy-1, C24H12.2, arid-1, pbs-1, polh-1, parp-1, ncbp-1, mab-3,
smg-4, nrde-3, hlh-34, sep-1, apr-1, sdc-3, ari-1.1, ZK354.2, exc-7, kin-10, fog-3, E04F6.4, csq-1, fkh-9, npp-9, crh-1, rrf-2, sax-1, F22F1.2, T05A7.6, tbx-8, Y51A2D.13, oaz-1, ufd-1, ZK354.6,
eol-1, ttbk-8.1, C56C10.6, pgm-2, egrh-2, kin-18, pros-1, hcp-4, cin-4, kin-35, dre-1, ddi-1, pie-1, ZK596.2, mif-3, nhr-69, ten-1, ptp-8, ceh-32, sor-3, cyl-1, mef-2, eelo-1, ubr-5, top-2,
tra-2, T11F8.4, F21D5.5, daf-18, fre-1, xpo-1, K11C4.1, daf-16, asd-1, cpsf-1, eor-2, nfx-1, psmd-9, tads-1, lido-17, nth-1, cfi-1, lido-16, pmk-1, evl-14, F54D1.6, mes-1, cdk-11.2, par-4, otpl-2,
chl-1, sup-37, tofu-6, pdk-1, nst-1, rfp-1, T22F3.12, sox-2, hizr-1, san-1, bet-1, ceh-38, atf-4, end-1, dcs-1, tag-344, gur-3, rpn-1, K02F3.12, rbr-2, msh-5, nasp-1, rfc-4, stc-1, pat-10,
top-3A, sel-8, lig-1, zfp-2, cal-5, hlh-15, ceh-30, rpn-6.1, cmtr-2, ztf-16, mak-2, elt-3, trx-1, ubc-17, pir-1, C09F5.3, nfya-1, sel-13, egl-4, unc-82, smg-2, mab-5, nob-1, C35D10.12, ceh-34,
sem-4, aakb-1, F53C3.1, cky-1, cal-8, cdk-9, cki-1, ZK945.8, cyn-9, sig-7, henn-1, C18B2.4, aptf-2, atx-3, leo-1, blmp-1, madf-8, gad-1, tiar-2, C50F4.10, hmg-1.1, cic-1, F33D11.7, unc-30, fzr-1,
F25H8.2, spr-4, rpa-1, rfc-3, nrde-1, smg-7, etr-1, F35F10.1, T19D12.5, ubq-1, pnc-1, nhr-25, cpb-1, pmlr-1, med-1, jnk-1, F28C10.3, him-8, hel-1, his-74, hsp-1, saeg-2, rbm-22, fcd-2, vrk-1,
nse-4, Y38H8A.4, prmt-5, cdk-1, C49C8.1, hlh-2, dpy-22, paxt-1, F52C12.6, nhr-67, nono-1, pqn-53, cdk-4, F23C8.8, ubc-22, ets-4, lido-3, sprp-4, rbm-28, rsp-5, cpb-3, pas-1, chkr-2, B0024.11, lab-1,
ZK856.11, Y67H2A.10, taf-1, ani-1, pigc-1, ttx-1, zip-9, ubc-25, adk-1, sbp-1, ckk-1, fkh-10, elt-7, eor-1, szy-5, wdr-23, pes-1, agt-1, cks-1, gpa-7, ceh-23, sdz-2, mel-26, mab-23, sqd-1,
spe-4, cdk-12, pas-6, K03A1.4, lido-4, gcna-1, T07F8.4, gid-8, F43C9.2, mtr-4, C09D4.3, pbs-5, polk-1, ubc-21, ceh-49, hcf-1, cep-1, Y46G5A.28, mig-32, prp-40, lin-14, F39F10.2, lin-22, msi-1, lin-54,
mbd-2, dot-1.3, C49C3.10, C50H2.7, end-3, unc-75, mes-3, C04E12.5, pinn-1, rtfo-1, lin-61, vab-15, pas-4, Y54E2A.4, zfr-1, ulp-2, D2005.3, neg-1, cyb-3, C38C3.4, wdr-4, dpy-27, ttbk-2.2, T26E3.6, zyx-1,
mls-2, xpo-3, C27D8.1, daf-12, cdl-1, C55B7.10, egl-9, smu-2, C04E12.4, R09E10.5, lim-7, smi-1, C14A4.13, pal-1, sqv-4, nhr-85, B0198.3, lit-1, nxf-2, nse-1, mac-1, C27D6.11, bar-1, F19F10.1, pid-1,
T19H12.2, lin-15A, pas-7, rfl-1, spr-5, ced-4, B0563.7, pbs-2, znfx-1, Y48E1C.2, mrt-1, F36H12.9, nasp-2, hmg-12, atf-2, parg-2, atfs-1, lin-40, ets-7, dvc-1, zfp-3, nhr-22, mab-9, ceh-31, sox-4,
cya-2, myrf-2, lgg-1, pch-2, vps-72, ceh-21, grld-1, eif-3.E, smn-1, gen-1, phm-2, ung-1, set-26, hsp-4, sma-1, top-1, seu-1, tbx-37, prpf-4, mcm-3, xpd-1, cdc-25.2, Y56A3A.28, fkh-2, pef-1,
mab-10, C03C10.2, ZK507.1, mut-16, ztf-11, lin-15B, nhr-114, mrt-2, prp-19, C37H5.5, rsp-4, R04A9.7, pbs-3, exc-4, hlh-8, sea-1, mls-1, cdc-7, unc-120, atf-7, pop-1, tam-1, taf-9, ces-1, hasp-1,
uev-1, tdpo-1, rfc-2, ZK430.5, ceh-8, rsd-2, ruvb-2, spe-11, hif-1, F22H10.1, his-72, dpy-28, dot-1.4, tcer-1, spe-55, adr-1, nhr-48, kin-19, aptf-1, egl-27, din-1, mdt-15, aakb-2, ess-2, lin-13,
lrr-1, szy-20, mog-2, hcp-3, emb-4, C04G2.10, dot-1.2, gpa-12, K09E9.4, rnf-5, ZC373.3, egl-44, rnt-1, thoc-1, hbl-1, zfh-2, K11H12.9, cdk-5, hsp-3, W04G5.4, cec-3, sir-2.1, E02H4.6, ceh-39, hsr-9,
teg-4, peb-1, phf-5, cutc-1, mdt-29, ptp-5.1, sgk-1, cir-1, elt-1, lin-25, sld-5, trm-61A, sad-1, ash-2, hrpr-1, ego-1, ubc-9, jun-1, ceh-93, C25G4.2, somi-1, dot-1.1
